GO term: cell-substrate junction assembly
Species: Rattus norvegicus
Database: Gene Ontology annotations
Description: The aggregation, arrangement and bonding together of a set of components to form a junction between a cell and its substrate.
Identifier: GO:0007044
Parent terms: is a cell junction assembly; is a cell-substrate junction organization
Child terms with annotated genes: hemidesmosome assembly (6); focal adhesion assembly (32)
Aspect: biological process
Evidence codes: IBA biological aspect of ancestor; ISO sequence orthology

Genes annotated directly (1):
- Fn1 (fibronectin 1): acts upstream of or within, ISO | involved in, IBA

Genes annotated directly: acts upstream of or within, ISO (4):
Itga5, Itgb3, Tln1, Tns1

Further genes annotated to more specific terms (38):
Actn2, Actn1, Taok2, Pxn, Rhpn1, Tesk2, Pip5k1a, Bcl2, Tspan11, Ptk2b, Rcc2, Itgb4, Coro2b, Cttn, Fermt2, Bcr, Itga2, Ptprk, Ajuba, Pdpk1, Sorbs1, Lama3, Arhgap6, Rhod, Whamm,
Ston1, Thsd1, Dlc1, Dst, Plec, Actn3, Cdh11, Peak1, Cgnl1, Thy1, Src, Lamc1, Col17a1
